Organism: Xenopus tropicalis
Source: Gene Ontology annotations
Aspect: cellular component
Evidence codes: IBA biological aspect of ancestor; ISS sequence or structural similarity

Genes annotated directly (2):
- chmp4b (charged multivesicular body protein 4B): part of, ISS; IBA
- chmp7 (charged multivesicular body protein 7): part of, ISS

Genes annotated directly: part of, IBA (8):
chmp1a, chmp1b, chmp2a, chmp2b, chmp3, chmp4c, chmp5, chmp6

GO term: ESCRT III complex
A complex with membrane scission activity that plays a major role in many processes where membranes are remodelled - including endosomal transport (vesicle budding), nuclear envelope organisation (membrane closure, mitotic bridge cleavage), and cytokinesis (abscission).
Identifier: GO:0000815
Parent terms: is a ESCRT complex; is a membrane protein complex; part of endosome membrane
